Organism: Rattus norvegicus
Source: miEAA, miRWalk GO mature

microRNAs (1):
rno-miR-18a-5p

microRNA set: GO0035246 peptidyl arginine n methylation
